Organism: Caenorhabditis elegans
Source: WormEnrichr library Coexpression Predicted GO Molecular Function 2018
Set type: genes predicted for the term from their co-expression with genes already linked to it

Genes (48):
pold-1, rcor-1, drsh-1, ima-1, lin-35, pash-1, mcm-10, vrk-1, rpb-3, F40F8.11, icp-1, lex-1, eri-1, pcn-1, usp-46, plk-1, ska-1, gld-3, unc-59, rad-51, sut-6, dut-1, hira-1, hop-1, tbp-1,
dscc-1, san-1, wee-1.3, rnh-2, cep-1, rfc-3, slx-1, bath-42, cdc-25.1, npp-10, tsp-12, scc-1, cdk-1, F56D2.2, lin-54, ythc-2, sin-3, apc-1, zen-4, tim-1, orc-5, ari-1.4, pold-2

Set: telomeric DNA binding (GO:0042162)
